Gene set: Nucleotide GPCRs(Homo sapiens)
Species: Homo sapiens
Database: Harmonizome dataset WikiPathways Pathways
Link: http://www.wikipathways.org/instance/WP80_r68938
Set type: pathway

Genes (11):
- P2RY1 (purinergic receptor P2Y1)
- P2RY2 (purinergic receptor P2Y2)
- LTB4R (leukotriene B4 receptor)
- ADORA2B (adenosine A2b receptor)
- ADORA2A (adenosine A2a receptor)
- ADORA3 (adenosine A3 receptor)
- LPAR6 (lysophosphatidic acid receptor 6)
- P2RY4 (pyrimidinergic receptor P2Y4)
- ADORA1 (adenosine A1 receptor)
- P2RY6 (pyrimidinergic receptor P2Y6)
- LPAR4 (lysophosphatidic acid receptor 4)
